# heme biosynthetic process

Organism: Candida dubliniensis CD36
Source: Gene Ontology annotations
Aspect: biological process
Evidence codes: IEA electronic annotation

The chemical reactions and pathways resulting in the formation of heme, any compound of iron complexed in a porphyrin (tetrapyrrole) ring, from less complex precursors.

Genes annotated directly (1):
- CD36_51890 (protoheme IX farnesyltransferase): acts upstream of or within, IEA

Further genes annotated to more specific terms (1):
CD36_17440

Identifier: GO:0006783
Synonyms: haem biosynthesis; haem biosynthetic process; heme anabolism; heme biosynthesis; heme formation; heme synthesis
Parent terms: is a porphyrin-containing compound biosynthetic process; is a heme metabolic process; is a pigment biosynthetic process
Child terms with annotated genes: siroheme biosynthetic process (1)
